# rno-miR-3578

Organism: Rattus norvegicus
Source: miRDB v6.0
Method: targets predicted by MirTarget, scored from 50 to 100; a score above 80 is most likely real

Predicted targets, score 80 to 90 (6):
Ptpdc1, Olr59, Cltrn, Atad2b, Bcl3, Vom2r18
